# Vps52

Organism: Homo sapiens
Source: Harmonizome dataset InterPro Predicted Protein Domain Annotations
Set type: protein domain
Association: protein-protein domain associations by sequence similarity to domain signatures
Measurement: association by computational motif search

vacuolar protein sorting 52 homolog (S. cerevisiae). This gene encodes a protein that is similar to the yeast suppressor of actin mutations 2 gene. The yeast protein forms a subunit of the tetrameric Golgi-associated retrograde protein complex that is involved in vesicle trafficking from from both early and late endosomes, back to the trans-Golgi network. This gene is located on chromosome 6 in a head-to-head orientation with the gene encoding ribosomal protein S18. Alternative splicing results in multiple transcript variants. [provided by RefSeq, Jan 2014] (NCBI Entrez Gene Database, 6293)

Genes (1):
VPS52

Link: https://www.ebi.ac.uk/interpro/entry/IPR007258
